# sepsis

Organism: Mus musculus (genes given as human orthologs)
Source: Harmonizome dataset MPO Gene-Phenotype Associations
Set type: phenotype
Association: gene-phenotype associations from phenotyping studies of knockout mice
Measurement: association by various assays depending on phenotype

Systemic disease associated with the presence of pathogenic microorganisms or their toxins in the blood.. Systemic inflammatory response syndrome with a proven or suspected infectious etiology. When sepsis is associated with organ dysfunction distant from the site of infection, it is called severe sepsis. When sepsis is accompanied by HYPOTENSION despite adequate fluid infusion, it is called SEPTIC SHOCK.|The presence of pathogenic microorganisms in the blood stream causing a rapidly progressing systemic reaction that may lead to shock. Symptoms include fever, chills, tachycardia, and increased respiratory rate. It is a medical emergency that requires urgent medical attention.|Septicemia caused by pyogenic microorganisms (e.g., STAPHYLOCOCCUS; BACILLUS), resulting in the formation of secondary foci of SUPPURATION and multiple ABSCESSES.|A disease of infectious agent resulting from the presence of pathogenic microbial agents, including pathogenic viruses, pathogenic bacteria, fungi, protozoa, multicellular parasites, and aberrant proteins known as prions. These pathogens are able to cause disease in animals and/or plants. Infectious pathologies are usually qualified as contagious disease (also called communicable disease) due to their potentiality of transmission from one person or species to another.|Sepsis associated with organ dysfunction distant from the site of infection. (Experimental Factor Ontology, EFO_0001420)

Genes (17):
- BCR (BCR activator of RhoGEF and GTPase)
- BRCA2 (BRCA2 DNA repair associated)
- CD36 (CD36 molecule (CD36 blood group))
- CFP (complement factor properdin)
- CLCN3 (Cl-/H+ antiporter 3)
- CTSC (cathepsin C)
- CYBA (cytochrome b-245 alpha chain)
- FFAR2 (free fatty acid receptor 2)
- IL18 (interleukin 18)
- IL1R1 (interleukin 1 receptor type 1)
- LCN2 (lipocalin 2)
- LGALS3 (galectin 3)
- MPO (myeloperoxidase)
- MUC5B (mucin 5B, oligomeric mucus/gel-forming)
- SERPINB1 (serpin family B member 1)
- SMTN (smoothelin)
- SPI1 (Spi-1 proto-oncogene)

Link: http://www.informatics.jax.org/searches/Phat.cgi?id=MP:0005044
